Organism: Homo sapiens
Source: DGIdb

Targets (4):
- PIK3CA (phosphatidylinositol-4,5-bisphosphate 3-kinase catalytic subunit alpha): inhibitor; GuideToPharmacology
- PIK3CB (phosphatidylinositol-4,5-bisphosphate 3-kinase catalytic subunit beta): inhibitor; GuideToPharmacology
- PIK3CD (phosphatidylinositol-4,5-bisphosphate 3-kinase catalytic subunit delta): inhibitor; GuideToPharmacology
- PIK3CG (phosphatidylinositol-4,5-bisphosphate 3-kinase catalytic subunit gamma): inhibitor; GuideToPharmacology

Compound: AZD3458
